PD228529
Homo sapiens, Probes & Drugs

Targets (11):
- MEN1 (menin 1): biochemical pActivity 5.0
- RORC (RAR related orphan receptor C): biochemical pActivity 4.7
- MAPT (microtubule associated protein tau): biochemical pActivity 4.78
- RAB9A (RAB9A, member RAS oncogene family): biochemical pActivity 5.3
- NPC1 (NPC intracellular cholesterol transporter 1): biochemical pActivity 5.5
- AMPC: biochemical pActivity 4.9
- KMT2A (lysine methyltransferase 2A): biochemical pActivity 5.0
- GAA (alpha glucosidase): biochemical pActivity 4.85
- LMNA (lamin A/C): biochemical pActivity 4.6
- POLB (DNA polymerase beta): biochemical pActivity 5.05
- TDP1 (tyrosyl-DNA phosphodiesterase 1): biochemical pActivity 5.3
